Organism: Homo sapiens
Source: Harmonizome dataset GeneRIF Biological Term Annotations
Set type: biological term
Association: gene-biological term associations from literature-supported statements describing functions of genes
Measurement: association by literature curation

Genes (171):
XRCC5, GTF2F1, YBX1, XRN2, ESF1, PCF11, CUX1, ATXN7, ACTB, HIF1A, POLR1A, LIG4, RNASE4, POLR1B, REV3L, BRCA1, NEWENTRY, MED26, CTCF, POLG, ATF3, SIRT7, CFL1, POLM, VCP,
RUNX1, RRN3, TTF2, MIR320A, WRN, MTOR, ERCC5, HNRNPU, RUVBL2, APEX1, RFC1, PRIM1, TAF1, IRF3, DDX3X, AFF1, STAT2, KMT2A, POLA2, POLN, TAF1D, POLL, IFNB1, BDP1, FEN1,
KARS1, NUFIP1, KMT5A, SYMPK, BRF1, MCM7, UTP20, PTEN, POLR2E, MCM5, TAF7, CHTF18, XRCC1, POLR3K, MED14, POLD3, RPA1, CCNK, STAT3, MYC, TPR, VIM, SSU72, PAPOLG, FGG,
EEF1G, ACTG1, POLI, MAZ, ELL, DHX9, JUN, WRNIP1, POLR1G, HUWE1, MCM10, POLR2A, BRD4, ABCB1, POLD2P1, RARA, POLD1, STING1, POLR2C, BTF3, GABRB2, LIG3, THRA, HNRNPK, POLH,
MUTYH, RECQL5, CDK12, EHMT2, SSRP1, KDM6A, CD44, TERT, FANCD2, ANG, MCM2, CDKN1A, CD68, PLK1, LIG1, MAF1, CAVIN3, SUPT4H1, GTF2H4, CDK2, HNRNPC, POLR3A, TAF1B, POLG2, TAF1C,
IL6, MED1, HSPD1, EIF4E, CSNK2A1, DTL, SSB, TRIM28, CCNT2, TP53, POLD4, TRIM33, PDX1, MAPK8, RUNX1T1, ERCC6, PCNA, GTF2B, CDK9, SUPT5H, POLR2M, POLR2B, POLE, POLK, TERC,
CRCP, POLR3B, POLDIP2, POLA1, BARD1, TBP, ELK1, CCNT1, RUVBL1, GTF3C2, POLB, REV1, USF2, POLQ, ESRRA, POLD2, BRF2, GTF3C1, DDX21, UBTF, TAF10

Set: pol
